MP_ABNORMAL_BEHAVIORAL_RESPONSE_TO_AMPHETAMINE
Mus musculus, MSigDB 2026.2.Mm, Mammalian Phenotype Ontology

anomaly in the behavioral response induced by amphetamine such as induced hyperactivity or stereotypic behavior

Exact source: MP:0013894

Members (13):
7630403G23Rik Adcy2 Cdnf Dtnbp1 Gpr88 Hdc Map6 Ntm Pianp Scn4b Slc25a12 Slc6a3 Zswim6
